# peroxisomal importomer complex

Organism: Drosophila melanogaster
Source: Gene Ontology annotations
Aspect: cellular component
Evidence codes: IBA biological aspect of ancestor; NAS non-traceable author statement

A protein complex responsible for transporting proteins into the peroxisomal matrix. An example of this complex is Pex14 found in S. cerevisae which has 9 core components and 12 transient interaction partners.

Genes annotated directly (2):
- Pex13 (Peroxin 13): part of, NAS PMID:22758915; IBA
- Pex14 (Peroxin 14): part of, NAS PMID:22758915; IBA

Identifier: GO:1990429
Synonyms: peroxisomal import pore; peroxisomal protein import machinery
Parent terms: is a transporter complex
